# positive regulation of protein secretion

Organism: Drosophila melanogaster
Source: Gene Ontology annotations
Aspect: biological process
Evidence codes: IBA biological aspect of ancestor; IDA direct assay; IGI genetic interaction; IMP mutant phenotype

Any process that activates or increases the frequency, rate or extent of the controlled release of a protein from a cell.

Genes annotated directly (7):
- CG32069 (uncharacterized protein): involved in, IBA
- Hip14 (Huntingtin-interacting protein 14): involved in, IMP PMID:20599894
- Rab23 (Rab23): involved in, IMP PMID:26801178
- ru (roughoid): involved in, IGI with spi PMID:20957186
- S (Star): involved in, IDA PMID:12169630
- tsr (twinstar): involved in, IMP PMID:20026655
- wls (wntless): involved in, IMP PMID:18193032; IMP PMID:18193037

Further genes annotated to more specific terms (12):
AdipoR, Akh, CG13409, dor, Hrs, JhI-21, mop, Rab1, sona, teq, unc-104, Vps35

Identifier: GO:0050714
Synonyms: up regulation of protein secretion; up-regulation of protein secretion; upregulation of protein secretion
Parent terms: is a regulation of protein secretion; is a positive regulation of protein transport; is a positive regulation of secretion by cell
Regulates: positively regulates protein secretion
Child terms with annotated genes: positive regulation of insulin secretion (6); positive regulation of Wnt protein secretion (7)
